abnormal respiratory motile cilium morphology
Mus musculus, Mouse Genome Informatics, Mammalian Phenotype annotations of single-gene genotypes

any structural anomaly of the multiple epithelial tiny, motile hair-like projections, which have a variable arrangement of axonemal microtubules, contains molecular motors, and beat with a characteristic whip-like pattern that promote transport of fluids and other cells across the epithelium of the respiratory tract

Identifier: MP:0011050
Synonyms: abnormal airway cilia morphology; abnormal airway cilium morphology; abnormal respiratory cilia morphology; abnormal respiratory cilium morphology; abnormal respiratory tract cilia morphology; abnormal respiratory tract cilium morphology
Parent terms: is a abnormal respiratory epithelium morphology; is a abnormal motile cilium morphology
Child terms with annotated genes: abnormal respiratory motile cilium number (7)

Genes whose perturbation gives this phenotype (24):
- Ak7 (adenylate kinase 7): Ak7<Tg(tetO-Hmox1)67Sami>/Ak7<Tg(tetO-Hmox1)67Sami> PMID:18776131
- Cby1 (chibby family member 1, beta catenin antagonist): Cby1<tm1Ktkm>/Cby1<tm1Ktkm> PMID:21049041
- Cfap43 (cilia and flagella associated protein 43): Cfap43<em1Sono>/Cfap43<em1Sono> PMID:31004071
- Cfap54 (cilia and flagella associated protein 54): Cfap54<Gt(IST10309B2)Tigm>/Cfap54<Gt(IST10309B2)Tigm> PMID:26224312
- Crb3 (crumbs family member 3): Crb3<tm1.2Bmar>/Crb3<tm1.2Bmar> PMID:24164893
- Dnaaf11 (dynein axonemal assembly factor 11): Dnaaf11<tm1.2Hmd>/Dnaaf11<tm1.2Hmd> PMID:27353389
- Dnaaf5 (dynein, axonemal assembly factor 5): Dnaaf5<em1Slb>/Dnaaf5<em1Slb> PMID:37104040; Dnaaf5<em1Slb>/Dnaaf5<em2Slb> PMID:37104040
- Dnah5 (dynein, axonemal, heavy chain 5): Dnah5<hlb612>/Dnah5<hlb612> PMID:18037990; Dnah5<hlb612>/Dnah5<+> PMID:18037990
- Dnah9 (dynein, axonemal, heavy chain 9): Dnah9<em1Hmd>/Dnah9<em1Hmd> PMID:33347437
- Dnai1 (dynein axonemal intermediate chain 1): Dnai1<b2b284Clo>/Dnai1<b2b284Clo> PMID:24306492
- Drc1 (dynein regulatory complex subunit 1): Drc1<em2Mngx>/Drc1<em2Mngx> PMID:34169321; Drc1<em3Mngx>/Drc1<em3Mngx> PMID:34169321
- Hoatz (HOATZ cilia and flagella associated protein): Hoatz<em1Seta>/Hoatz<em1Seta> PMID:32248064
- Hydin (HYDIN, axonemal central pair apparatus protein): Hydin<hy3>/Hydin<hy3> PMID:18250199
- Kif19a (kinesin family member 19A): Kif19a<tm1Noh>/Kif19a<tm1Noh> PMID:23168168
- Mns1 (meiosis-specific nuclear structural protein 1): Mns1<tm1Jw>/Mns1<tm1Jw> PMID:22396656
- Odad2 (outer dynein arm docking complex subunit 2): Odad2<b2b643Clo>/Odad2<b2b643Clo> PMID:23849778
- Rpl10a (ribosomal protein L10A): Rpl10a<em2Mbar>/Rpl10a<em2Mbar> PMID:36123354
- Spag17 (sperm associated antigen 17): Spag17<tm1d(KOMP)Wtsi>/Spag17<tm1d(KOMP)Wtsi> PMID:23418344
- Tekt2 (tektin 2): Tekt2<Gt(OST12401)Lex>/Tekt2<Gt(OST12401)Lex> PMID:15340058
- Ttll1 (tubulin tyrosine ligase-like 1): Ttll1<tm1Seto>/Ttll1<tm1Seto> PMID:20498047
- Tubb4b (tubulin, beta 4B class IVB): Tubb4b<tm2b(EUCOMM)Wtsi>/Tubb4b<tm2b(EUCOMM)Wtsi> PMID:38031972
- Ulk4 (unc-51-like kinase 4): Ulk4<tm1Lex>/Ulk4<tm1Lex> PMID:21746835
- Wfdc2 (WAP four-disulfide core domain 2): Wfdc2<tm1.1Ohbo>/Wfdc2<tm1.1Ohbo> PMID:31562139
- Zmynd10 (zinc finger, MYND domain containing 10): Zmynd10<tm1(KOMP)Wtsi>/Zmynd10<tm1(KOMP)Wtsi> PMID:29601588

Further genes annotated to more specific terms (5):
- Scgb3a1 (secretoglobin, family 3A, member 1)
- Scgb3a2 (secretoglobin, family 3A, member 2)
- Foxj1 (forkhead box J1)
- Cc2d2a (coiled-coil and C2 domain containing 2A)
- Gmnc (geminin coiled-coil domain containing)
